microRNA set: peptide metabolic process (GO:0006518)
Species: Homo sapiens
Database: miEAA, GO Annotations indirect mature

microRNAs (298):
hsa-miR-26a-1-3p, hsa-miR-6893-5p, hsa-miR-365a-5p, hsa-let-7b-5p, hsa-miR-554, hsa-miR-2467-3p, hsa-miR-6847-3p, hsa-miR-222-3p, hsa-miR-3183, hsa-miR-7150, hsa-miR-548a-3p, hsa-miR-4694-5p, hsa-miR-3681-3p, hsa-miR-3202, hsa-miR-4469, hsa-miR-365b-5p, hsa-miR-6511a-5p, hsa-miR-6780a-5p, hsa-miR-17-5p, hsa-miR-3156-3p, hsa-miR-5582-3p, hsa-miR-4728-5p, hsa-miR-1207-5p, hsa-miR-6513-5p, hsa-miR-588,
hsa-miR-1827, hsa-miR-6514-3p, hsa-miR-4794, hsa-miR-4740-3p, hsa-miR-4257, hsa-miR-3689b-3p, hsa-miR-215-3p, hsa-miR-4722-3p, hsa-miR-6819-3p, hsa-miR-3153, hsa-miR-3141, hsa-miR-1910-3p, hsa-miR-130b-3p, hsa-miR-4755-3p, hsa-miR-6739-5p, hsa-miR-19b-3p, hsa-miR-2116-3p, hsa-miR-4784, hsa-miR-1247-3p, hsa-miR-320a-3p, hsa-miR-208b-3p, hsa-miR-1915-3p, hsa-miR-661, hsa-miR-5693, hsa-miR-3689a-3p,
hsa-miR-7856-5p, hsa-miR-26a-2-3p, hsa-miR-3617-5p, hsa-miR-6779-5p, hsa-miR-4329, hsa-miR-6827-3p, hsa-miR-27a-3p, hsa-miR-483-3p, hsa-miR-6086, hsa-miR-216a-3p, hsa-miR-6516-5p, hsa-miR-3652, hsa-miR-484, hsa-miR-3190-5p, hsa-miR-1273h-5p, hsa-miR-6787-3p, hsa-miR-3135b, hsa-miR-1249-5p, hsa-miR-7977, hsa-miR-3154, hsa-miR-3672, hsa-miR-215-5p, hsa-miR-146a-5p, hsa-miR-593-3p, hsa-miR-3622b-5p,
hsa-miR-609, hsa-miR-329-3p, hsa-miR-425-5p, hsa-miR-940, hsa-miR-8055, hsa-miR-650, hsa-miR-2355-5p, hsa-miR-5196-5p, hsa-miR-96-5p, hsa-miR-4726-3p, hsa-miR-500b-3p, hsa-miR-3155b, hsa-miR-6822-3p, hsa-miR-3926, hsa-miR-6729-5p, hsa-miR-5197-5p, hsa-miR-143-5p, hsa-miR-935, hsa-miR-373-5p, hsa-miR-8064, hsa-miR-6499-3p, hsa-miR-6841-3p, hsa-miR-450a-1-3p, hsa-miR-3929, hsa-miR-4524a-3p,
hsa-miR-214-5p, hsa-miR-548aw, hsa-miR-4455, hsa-miR-4722-5p, hsa-miR-4649-5p, hsa-miR-7158-5p, hsa-miR-485-5p, hsa-miR-140-5p, hsa-miR-498-5p, hsa-miR-6764-5p, hsa-miR-3199, hsa-miR-193a-5p, hsa-miR-4279, hsa-miR-383-3p, hsa-miR-641, hsa-miR-6817-3p, hsa-miR-627-3p, hsa-miR-8485, hsa-miR-377-5p, hsa-miR-6810-3p, hsa-miR-5197-3p, hsa-miR-374a-5p, hsa-miR-3609, hsa-miR-6840-3p, hsa-miR-760,
hsa-miR-6859-5p, hsa-miR-182-5p, hsa-miR-6785-5p, hsa-miR-6877-3p, hsa-miR-4327, hsa-miR-550a-3-5p, hsa-miR-6808-5p, hsa-miR-6733-5p, hsa-miR-24-3p, hsa-miR-8057, hsa-miR-4768-5p, hsa-miR-1909-5p, hsa-miR-527, hsa-miR-4645-5p, hsa-miR-1537-5p, hsa-miR-27b-3p, hsa-miR-6746-5p, hsa-miR-3064-5p, hsa-miR-124-3p, hsa-miR-4701-5p, hsa-miR-6884-5p, hsa-miR-4692, hsa-miR-4649-3p, hsa-miR-4478, hsa-miR-6864-3p,
hsa-miR-26a-5p, hsa-miR-6507-3p, hsa-miR-4797-5p, hsa-miR-371a-5p, hsa-miR-374b-5p, hsa-miR-548az-3p, hsa-miR-3612, hsa-miR-3913-5p, hsa-miR-122-5p, hsa-miR-218-5p, hsa-miR-6799-5p, hsa-miR-4435, hsa-miR-544a, hsa-miR-6845-3p, hsa-miR-371b-5p, hsa-miR-1182, hsa-miR-3150b-3p, hsa-miR-548s, hsa-miR-1-3p, hsa-miR-550a-5p, hsa-miR-6833-3p, hsa-miR-4539, hsa-miR-548e-3p, hsa-miR-4768-3p, hsa-miR-6751-3p,
hsa-miR-7152-5p, hsa-miR-504-3p, hsa-miR-379-3p, hsa-miR-518a-5p, hsa-miR-6873-3p, hsa-miR-548av-3p, hsa-miR-6883-5p, hsa-miR-4695-3p, hsa-miR-129-5p, hsa-miR-623, hsa-miR-155-5p, hsa-miR-4762-3p, hsa-miR-3155a, hsa-miR-3116, hsa-miR-372-5p, hsa-miR-6807-5p, hsa-miR-26b-5p, hsa-miR-192-5p, hsa-miR-1972, hsa-miR-8052, hsa-miR-1296-5p, hsa-miR-4537, hsa-miR-664a-5p, hsa-miR-505-3p, hsa-miR-3074-5p,
hsa-miR-4524b-3p, hsa-miR-4668-5p, hsa-miR-302f, hsa-miR-128-3p, hsa-miR-7515, hsa-miR-432-5p, hsa-miR-4780, hsa-miR-21-3p, hsa-miR-4301, hsa-miR-30b-3p, hsa-miR-106a-3p, hsa-miR-214-3p, hsa-miR-6727-3p, hsa-miR-362-3p, hsa-miR-1976, hsa-miR-1200, hsa-miR-219b-3p, hsa-miR-6801-3p, hsa-miR-370-5p, hsa-miR-548ah-5p, hsa-miR-765, hsa-miR-210-3p, hsa-miR-6811-3p, hsa-miR-6788-5p, hsa-miR-5007-5p,
hsa-miR-5698, hsa-miR-5584-5p, hsa-miR-4747-5p, hsa-miR-4723-3p, hsa-miR-3187-3p, hsa-miR-5002-3p, hsa-miR-7160-5p, hsa-miR-499a-5p, hsa-miR-16-1-3p, hsa-miR-4287, hsa-miR-3658, hsa-miR-3689c, hsa-miR-1271-3p, hsa-miR-196a-5p, hsa-miR-335-5p, hsa-miR-4474-5p, hsa-miR-122b-3p, hsa-miR-4284, hsa-miR-4713-5p, hsa-miR-149-5p, hsa-miR-6504-5p, hsa-miR-616-5p, hsa-miR-3185, hsa-miR-887-5p, hsa-miR-7106-5p,
hsa-miR-4673, hsa-miR-3613-3p, hsa-miR-208a-3p, hsa-miR-2392, hsa-miR-3916, hsa-miR-3179, hsa-miR-532-3p, hsa-miR-4736, hsa-miR-3122, hsa-miR-6825-5p, hsa-miR-6780b-3p, hsa-miR-4763-3p, hsa-miR-6778-3p, hsa-miR-1271-5p, hsa-miR-665, hsa-miR-30c-2-3p, hsa-miR-548ar-3p, hsa-miR-9500, hsa-miR-6772-5p, hsa-miR-6771-5p, hsa-miR-6797-5p, hsa-miR-149-3p, hsa-miR-3125, hsa-miR-7113-3p, hsa-miR-3152-3p,
hsa-miR-6867-3p, hsa-miR-4695-5p, hsa-miR-455-3p, hsa-miR-2909, hsa-miR-520h, hsa-miR-6879-3p, hsa-miR-144-3p, hsa-miR-4685-3p, hsa-miR-30c-1-3p, hsa-miR-1258, hsa-miR-378a-5p, hsa-miR-5189-3p, hsa-miR-31-5p, hsa-miR-7110-3p, hsa-miR-615-3p, hsa-miR-6769b-3p, hsa-miR-6773-3p, hsa-miR-7703, hsa-miR-340-3p, hsa-miR-4514, hsa-miR-548f-3p, hsa-miR-4430, hsa-miR-520g-3p
